# PD182907

Organism: Homo sapiens
Source: Probes & Drugs

Targets (16):
- GABRA1 (gamma-aminobutyric acid type A receptor subunit alpha1): biochemical pActivity 9.59
- GABRA2 (gamma-aminobutyric acid type A receptor subunit alpha2): biochemical pActivity 9.59
- GABRA3 (gamma-aminobutyric acid type A receptor subunit alpha3): biochemical pActivity 9.59
- GABRA4 (gamma-aminobutyric acid type A receptor subunit alpha4): biochemical pActivity 9.59
- GABRA5 (gamma-aminobutyric acid type A receptor subunit alpha5): biochemical pActivity 9.59
- GABRA6 (gamma-aminobutyric acid type A receptor subunit alpha6): biochemical pActivity 9.59
- GABRB1 (gamma-aminobutyric acid type A receptor subunit beta1): biochemical pActivity 9.59
- GABRB2 (gamma-aminobutyric acid type A receptor subunit beta2): biochemical pActivity 9.59
- GABRB3 (gamma-aminobutyric acid type A receptor subunit beta3): biochemical pActivity 9.59
- GABRD (gamma-aminobutyric acid type A receptor subunit delta): biochemical pActivity 9.59
- GABRE (gamma-aminobutyric acid type A receptor subunit epsilon): biochemical pActivity 9.59
- GABRG1 (gamma-aminobutyric acid type A receptor subunit gamma1): biochemical pActivity 9.59
- GABRG2 (gamma-aminobutyric acid type A receptor subunit gamma2): biochemical pActivity 9.59
- GABRG3 (gamma-aminobutyric acid type A receptor subunit gamma3): biochemical pActivity 9.59
- GABRP (gamma-aminobutyric acid type A receptor subunit pi): biochemical pActivity 9.59
- GABRQ (gamma-aminobutyric acid type A receptor subunit theta): biochemical pActivity 9.59
